Organism: Mus musculus
Source: Mouse Genome Informatics, Mammalian Phenotype annotations of single-gene genotypes

Genes whose perturbation gives this phenotype (13):
- Vrk2 (vaccinia related kinase 2): Vrk2<em9Gpt>/Vrk2<em9Gpt> PMID:37452335
- Vrk3 (vaccinia related kinase 3): Vrk3<Gt(YTA189)Byg>/Vrk3<Gt(YTA189)Byg> PMID:28899869
- Ireb2 (iron responsive element binding protein 2): Ireb2<tm1.1Eal>/Ireb2<tm1.1Eal> PMID:24896637
- Lrfn2 (leucine rich repeat and fibronectin type III domain containing 2): Lrfn2<tm1.1Jaru>/Lrfn2<tm1.1Jaru> PMID:28604739
- Kif21b (kinesin family member 21B): Kif21b<tm2a(KOMP)Wtsi>/Kif21b<tm2a(KOMP)Wtsi> PMID:27117409
- Lrrc7 (leucine rich repeat containing 7): Lrrc7<Tg(Myl2-TSPYL)1Sich>/Lrrc7<Tg(Myl2-TSPYL)1Sich> PMID:31582721
- Gprasp2 (G protein-coupled receptor associated sorting protein 2): Gprasp2<tm1.1Jpe>/Y PMID:30926797
- Adap1 (ArfGAP with dual PH domains 1): Adap1<tm1.1Ryya>/Adap1<tm1.1Ryya> PMID:33139322
- Nexmif (neurite extension and migration factor): Nexmif<tm1(KOMP)Wtsi>/Y PMID:31704787
- Caln1 (calneuron 1): Caln1<em1Mrkr>/Caln1<em1Mrkr> PMID:37355986
- Sctr (secretin receptor): Sctr<tm1Brd>/Sctr<tm1Brd> PMID:17008357
- Kctd13 (potassium channel tetramerisation domain containing 13): Kctd13<tm1.1(KOMP)Vlcg>/Kctd13<tm1.1(KOMP)Vlcg> PMID:29088697
- Pik3r4 (phosphoinositide-3-kinase regulatory subunit 4): Pik3r4<mbe>/Pik3r4<mbe> PMID:29311744

Phenotype: abnormal hippocampal pyramidal neuron dendrite morphology
structural anomaly of the highly branched tree-like process of the hippocampal neurons that have a pyramid-shaped soma with the apex and an apical dendrite pointed toward the pial surface and other dendrites and an axon emerging from the base
Identifier: MP:0020338
Parent terms: is a abnormal pyramidal neuron dendrite morphology
